Gene list: Hepatitis, Alcoholic
Species: Homo sapiens
Database: Harmonizome dataset HuGE Navigator Gene-Phenotype Associations
Set type: phenotype
Association: gene-phenotype associations by automated GWAS curation
Measurement: genetic association by text-mining

Genes (12):
- ADH1B (alcohol dehydrogenase 1B (class I), beta polypeptide)
- ALDH2 (aldehyde dehydrogenase 2 family member)
- CCL2 (C-C motif chemokine ligand 2)
- CCR2 (C-C motif chemokine receptor 2)
- CYP2D6 (cytochrome P450 family 2 subfamily D member 6 (gene/pseudogene))
- CYP2E1 (cytochrome P450 family 2 subfamily E member 1)
- IL10 (interleukin 10)
- SOD2 (superoxide dismutase 2)
- SPP1 (secreted phosphoprotein 1)
- TNF (tumor necrosis factor)
- TNFRSF1A (TNF receptor superfamily member 1A)
- TNFRSF1B (TNF receptor superfamily member 1B)
